# Cyclin A/B1 associated events during G2/M transition

Organism: Homo sapiens
Source: Harmonizome dataset Reactome Pathways
Set type: pathway
Association: protein-pathway associations from curated pathways
Measurement: association by literature curation

Genes (22):
CCNB2 CCNH PPP2CA CDC25A CDK1 XPO1 CCNA2 CCNB1 PPP2CB PPP2R1B CDK2 PKMYT1 PPP2R1A CCNA1 FOXM1 CDK7 MNAT1 PLK1 WEE1 CDC25C CDC25B PPP2R2A

Link: http://www.reactome.org/PathwayBrowser/#/R-HSA-69273
